# Gfi1b (growth factor independent 1B)

Organism: Mus musculus
Source: ChIP-Atlas target genes
Method: ChIP-seq peaks within 1 kb of the transcription start site, averaged over public experiments; at most 1,000 genes are listed

Genes ranked by mean peak score (1000):
Alg14, Cdc42bpb, Ankrd40, Psmb2, Tigar, Ppp2r3a, Tnfaip1, Ift20, Slc15a3, Aktip, Map3k3, Gadd45a, Gfi1b, Xpo1, Zdhhc7, Spring1, Rnft2, Mpzl1, Dhx8, Prdx1, Trim26, Prkrip1, Zfp658, Ttc21a, Gorasp1,
Itsn1, Cryzl1, Plekhh3, Asf1b, Gm2a, Scamp4, Adat3, Npas4, Rara, Hmgb2, Sowahc, Septin10, Qrsl1, Acvr2a, Asmt, Prrc2a, Fkbp1a, Ap3b2, Gm10033, Ttc21b, Pogz, Chid1, Fam234a, Rfx7, Spg21,
Mrnip, Phyh, Sox4, Papln, Taf13, Trpv2, Prkcz, Nos3, P2rx7, Zfp383, Csde1, Clock, Tmem243, Pak1ip1, Dusp22, Arl6ip1, Pclaf, Macir, Sgpl1, Scpep1, Rab5if, Hnrnpf, Fbxl15, P2ry6, Cntrl,
Tex22, Hhex, Siglec1, Smarca2, Arhgdia, Mrpl4, Psd, Poglut3, Sgta, Ptk2, Itgb5, Erich1, Klhl25, Tnpo1, Krt86, Pak4, Zfp623, Nlrp3, Trim80, Endou, Fam222b, Rgmb, Inpp4a, Zfp386, Hmgn1,
Sh3gl1, Id3, Yipf4, Colq, Rnls, Slc66a3, Gtf2a1, Dffa, Oga, Tfpt, Prpf31, Ssbp1, Tcf19, Cchcr1, Ints1, Stil, Ing3, Ubr3, Tulp4, Mvb12a, Rubcn, Fyttd1, Mmp8, C9orf72, Rrp9,
Parp3, Abt1, Cstf3, Aldh3b1, Gprin1, Cntnap1, Ccr10, Prkag2, Cldn1, Txndc5, Mob1b, Ift46, Brd2, Abhd17b, 1110059E24Rik, Cd300lb, Slc38a7, Prrc2c, Gtpbp10, Trmt5, Slc38a6, Mettl17, Ywhaz, Pomc, Zfp706,
Arid4a, Camsap2, Vim, Alyref2, Bcl9l, Crem, Hdac6, Poc5, Dimt1, Pygo2, Irf2bp1, Gas2l3, Hbp1, Sspn, Kdm4d, Cwc15, Fbxo31, Sesn3, Msh5, Gas2, Pop4, Ugt1a6a, Zfp846, Rwdd2a, Pgm3,
Clasp2, Mtap, Milr1, Sppl2a, Sec24b, Ak1, Myh9, Spi1, Bcar1, Itprid2, Arl6ip5, Sec23ip, Lrriq3, Fpgt, Edn1, Wdcp, Map4k3, Ifi207, Tpp2, Slc25a11, Rnf167, Rps6ka4, Zc3h3, Cd2ap, Rnf43,
Hyls1, Lmbr1l, Crebbp, Hnrnpl, Hk3, Ptafr, Tsen34, Atxn2, Plekha1, Tbce, Arid5a, Rrp1b, H3c6, Laptm5, Rprd2, Rel, Orai3, Gm45927, Clk2, Sptan1, Pcsk1, Adcy7, Polr2g, Get1, Pdia4,
Fbxo11, Chordc1, Snx12, Pank1, Galnt11, Galnt10, Vstm2l, Letmd1, Zc3h7a, Tln1, Creb3, Grb2, Dnajb5, Nagpa, Nxt2, Sh3tc1, Ppard, Slc12a5, Ndufa13, Gmip, Klhl20, Fkbp3, Sp2, Atp6v0a1, Vapa,
Kmt5b, Pisd, Mrpl1, Nfil3, Syp, Cstf2t, Stn1, Yju2b, Atp13a3, Sntb2, Thnsl1, Enkur, Rapgef6, Ppdpf, Nob1, Zfyve26, Rad51b, Crybg3, Zfp661, Cdc42se2, Trem1, Pkm, Pgam1, Fryl, Cwf19l2,
H1f2, Foxk2, Tbc1d4, Ube2b, Smim10l1, Atad3a, Pip4p1, Sfi1, Dhdds, Slc33a1, Raph1, Ywhae, Syncrip, Oasl1, Arhgef11, Bpnt1, Iba57, Sigmar1, Sh3glb1, P2ry13, Olfml3, Eps15, Rbm10, Ndufb11, Kptn,
Bank1, Zfp326, Akap13, Ccng2, Lmnb2, Drg2, Mest, Mcts1, Prdm10, Slc25a4, Ddb2, Rundc1, Ptges3l, Fbn1, Nkain3, Vwa3b, Gcc2, Snai1, Slfn14, Trim41, Birc6, Dennd5b, Zbtb21, Fam131b, Smad7,
Mrpl42, Usp53, Ugt1a6b, Smad4, Nfat5, Cyb5r4, Mmaa, Nfkb1, Patl1, Sox17, Rheb, Kifap3, Egr1, Taf15, Lrp6, H1f4, Ubl3, Arhgap35, Lpp, Polr2j, Zfyve16, Ndufa6, Nme2, Ccdc138, Taf4b,
Ap1g1, Zfp974, Vamp3, Nek7, Nrip1, Cep164, Ypel3, Bcl2l11, Odf2l, Mbd2, Clec12a, Uvssa, Syt14, Gpr37l1, Resf1, Epb41, AW549877, Rpl35a, Iqcg, Mterf1a, Csgalnact1, Clvs1, Atg16l2, Cyp51, Tecpr1,
Farp2, Ltc4s, Gng4, Selenot, Cc2d1b, Procr, Dhx30, Tcp11l2, Snx29, Zscan26, Hoxd9, Fignl1, Pvr, Stx5a, Tex54, H3c15, H3c14, Mysm1, Fam120b, Arpp19, Tbl2, H3c7, H4c11, Exd1, Chp1,
Isca1, Arnt, Hps1, Slitrk1, Rgl1, Keap1, Fnbp1l, Srsf10, Aaas, Mrpl21, Ighmbp2, Tlr5, Hnrnpab, Dpy19l4, Stx16, Nfkbiz, Hoxa7, Trp53rkb, Gadd45g, Birc5, Oma1, Tyk2, Atic, Utp3, Nme1,
Zfp771, Mnat1, Dock10, Itgb3bp, Efcab7, Mrpl39, Ppp4c, Zc3h6, Tmem97, Dbt, Synj2, Tssk6, Ndufs3, Kbtbd4, Tarm1, Sec22b, Hcst, Toe1, Mutyh, Gdpd5, Farp1, Themis3, Mrpl44, Hps5, Gtf2h1,
Fmnl3, Elovl5, Abcb1b, Mterf1b, Glt8d2, Tnks2, Setdb1, Dgkz, Mtmr6, Nup205, Safb2, Safb, Abraxas2, H13, Cfh, Zmym2, Ndufs7, Rfx3, Selenoh, Eya1, Zmym5, Iqsec3, Fbxo21, Atp10a, Septin9,
Smg8, Msi1, Vmn2r4, Mrgpre, H3c3, Ece1, Celf6, Letm2, H3c2, Dnajc10, Ctss, Aebp1, Lgmn, Tmed2, Ash2l, Tcf7l2, Cacng2, Palb2, Dctn5, Ube2h, Lix1, Trmt2a, Ranbp1, Tmem175, Gak,
Zfp935, Egfl7, Mrpl48, Spred1, Kctd5, Dynlt2a2, Dynlt2a3, Bms1, Hes1, Colgalt2, Zfp148, Slc25a18, Tph2, Trnt1, Spice1, Slc30a7, Sh2d3c, Extl2, Slc5a6, Atraid, Zfp560, Abr, Sccpdh, Acp2, Rasa1,
Faf1, Nr2c2, Tango2, Arvcf, Gabpb2, Diaph2, Tcte3, Nuf2, Neil1, Ermardl1, H1f3, Ebf2, Clasp1, Timmdc1, Slc16a14, Ift74, Gmfb, Ube2j2, Cep55, Mphosph9, Mtrfr, Nufip1, Man2c1, Gpalpp1, H3c4,
Foxj3, Timp1, Zfp503, Dock4, 9930012K11Rik, Wdr47, Ankrd13a, Afg2b, Kifc2, Cyhr1, Eif3l, Coa7, Gatad2a, Zfp13, Zfp516, Pinx1, Usp30, Ccdc88a, Cfap298, Cgn, Yae1d1, Kcnb1, Apobr, Map2k1, Ermardl2,
Trip4, Usp42, Dner, Wdr75, Pspc1, Necap1, Snrnp27, H2bc18, Akap3, Cfp, Samd8, Gm5141, Arid5b, Eeig1, Chd7, Slc44a1, Rassf2, Neurl2, Ctsa, Sumo1, Pdss1, Malsu1, Limd2, Lratd2, Wdfy3,
Lrch3, Rps3a1, Crocc, Nqo2, Tmem205, Ccdc159, Elac1, Hoga1, Cryl1, Zfp638, Il33, Hjurp, Dpyd, A730008H23Rik, Copb1, Tbc1d23, Arid1b, Rhpn2, E030030I06Rik, Taco1, Srcap, Rfc3, Per2, Ldlrad4, Kremen1,
Fam3b, Ints4, Gm13290, Gm13289, Gm13285, Serpini1, Pdcd10, Dnaja1, Rufy1, Gm13288, Poc1b, Galnt4, Srsf7, Rims2, Setd3, Ccnk, H2ac19, H2ac18, Ppip5k2, Gin1, Nasp, Med23, Pdcd7, Eef1a1, Mrps21,
Mrps18c, Helq, Cpsf1, Rwdd1, Mbnl3, Usf1, Trmt61a, Rfc1, Rgs19, Jrkl, Ggps1, Arid4b, Vps51, Trpm7, Rtbdn, Ppp4r3b, Gfi1, Dcp1a, Slc39a3, Cast, Nfatc1, Gtf3c3, Zfp82, Ulbp1, Nvl,
H4c8, Vti1b, Terf1, Syne2, Ermp1, Ap2b1, 2310022B05Rik, Sec16a, Psmg3, Pcdh19, Tob2, Tmem161b, Bspry, Map3k2, Lrch4, Supv3l1, Wdr74, Myct1, Tmem43, Stard7, Jund, Chchd4, Slc35a1, Nfe2, Hmgxb4,
Opa1, Haus4, Ermard, Zfp953, Mrpl20, Rtp4, Ctcf, Nkpd1, Mylk3, Erlin2, Lrif1, Ccdc110, Zfp959, Smpd5, H4c9, Itm2c, H4c12, Ift140, Cramp1, Nrm, H4c4, Galk2, Dipk1a, Cops2, Surf6,
Sting1, Nudcd3, Fra10ac1, Cep250, H3c13, Mtf2, Map4, Vps45, Thyn1, Capn15, Acad8, Cdip1, Zdhhc20, Ccdc57, Vav3, Mtg1, Fam149b, Ecd, Ccdc134, Atg101, Vps18, Pi4k2a, Myo5a, Zfp53, Arhgap11a,
Tmem131, H4c17, Cep135, Brf1, St6gal1, Fosb, Cars2, Gramd1b, Slc25a23, Polr2k, Ankrd63, Rfesd, Exoc2, Adnp, Sar1b, Ebp, Pus10, H3c11, Chrac1, Spryd7, Pyroxd1, Tbc1d32, Sec31a, Rad54l2, Golga7,
Dtx3l, Rbm17, Lrp1, Bfsp2, Nsfl1c, Naglu, Trabd, Thap4, Atg4b, Arhgap25, Spg11, Ddx55, Zfp882, H3c10, Dcun1d5, Cltc, Psmd3, H4c18, Smndc1, Pcdh7, Trim65, Rnf6, Olfm5, Lgr5, Hoxa10,
Add3, Kansl3, Galnt3, Stx18, Zc3h13, Or6k2, Mrps31, Etv4, Btbd8, Papola, Diablo, Zbtb40, Naaa, Agk, Zfp317, Hdhd5, Dffb, Cep104, Jun, Hltf, Ddx56, Nup54, Plec, Acot1, Ptpn21,
Dcaf10, Cbx8, Ap5s1, Zfp160, Zfp119a, Tpt1, Rasl11a, Dmap1, Bmpr2, Nt5dc3, Ints10, Glipr1, 4930453N24Rik, Wac, Ccdc50, Smim14, Prpsap1, Guf1, B4gat1, Rab2a, Tradd, Psma4, Fbxl8, Dnajc6, AY074887,
Zfp263, Tma16, Csf1, Xkr7, Yipf2, Wtap, Timm29, Rabgap1, Pemt, Mageb3, Ctdspl2, Zscan12, Ptgr2, Zfp91, Pkn3, Lpxn, Uspl1, Nek9, Gtf2b, B3gnt3, Gins3, H4c3, Fndc3b, Clec4e, Arl4d,
Antkmt, Marchf5, Cpeb3, Zscan25, Zfp780b, Pigt, Fam227b, Dtwd1, Ankzf1, Nmnat1, Maged1, Lzic, Rpf1, Pex3, Msantd2, Adat2, Fam169a, Degs1, Zc3h14, Rbbp7, Mfge8, Ddx41, Zfand2a, Rala, Stx4a,
Slc25a27, Polm, H3c8, Glra1, Cyp39a1, Pold3, Gm12258, Dguok, Dbndd2, Cltb, Cenpu, Gdi2, 9430038I01Rik, Zpbp, Vps16, Pced1a, Nktr, Mzb1, Med17, Fancd2, Emc3, Poll, Dpcd, Snupn, Plcd4,
Map4k2, Zfp760, Trim16, Polr3b, Rps29, Gapdh, Card6, Lpar6, H2bc6, Zfp800, Klf7, Cox19, Tmem255a, Mapk8ip2, Usp4, Stard3nl, Slc9a5, Grcc10, Fhod1, Lbh, H4c1, Cd164, Arid1a, Wdr5, Tsc22d4,
Ptprs, Tbp, Riok2, Glt28d2, Blvrb, Carm1, Vps36, Polr2m, Eapp, Rras2, Appl2, Tpd52, Hmgxb3, Ddx19b, Calcrl, Fbxo7, Wdr36, Serac1, Sdhb, Rab33b, Gtf2h5, Xtbd1, Mia2, Tle1, Snap25,
Meis1, Dhrs3, Gria2, Adh5, Dynlt2b, Smarcd2, Got2, Sack1d, Zfp33b, Ttc32, Gne, Tex261, Xrn1, Smc1a, Ribc1, Ndufc2, Il18, Bco2, Plxnb2, Ubqln1, Tfe3, Tatdn3, Nsl1, Dclre1c, Ripk2
